Organism: Homo sapiens
Source: DSigDB
Evidence: approved drug, ChEMBL activity

Targets (4):
- AHR (aryl hydrocarbon receptor): Potency 12589.3 nM
- BRCA1 (BRCA1 DNA repair associated): Potency 11220.2 nM
- CYP1A2 (cytochrome P450 family 1 subfamily A member 2): AC50 125.89 nM
- SMN2 (survival of motor neuron 2, centromeric): Potency 12589.3 nM; Potency 25118.9 nM; Potency 8912.5 nM

Compound: thiabendazole
